PD229745
Homo sapiens, Probes & Drugs

Targets (5):
- ERAP1 (endoplasmic reticulum aminopeptidase 1): biochemical pActivity 5.24
- KMT2A (lysine methyltransferase 2A): biochemical pActivity 4.4
- MEN1 (menin 1): biochemical pActivity 4.4
- POLB (DNA polymerase beta): biochemical pActivity 4.15
- PTPN11 (protein tyrosine phosphatase non-receptor type 11): biochemical pActivity 4.7
